Cell type: Tissue-resident memory T cells, Multiple tissues
Species: Mus musculus
Database: singleCellBase
Papers: A committed tissue-resident memory T cell precursor within the circulating CD8+ effector T cell pool
Tissue: Multiple tissues

Markers, PMID 32728699 (2):
- Cd69 (CD69 antigen)
- Itgae (integrin alpha E, epithelial-associated)
